Gene set: Immunoglobulin Class-Switch Recombination Activation
Species: Homo sapiens
Database: Enrichr library Elsevier Pathway Collection
Set type: genes taking part in a curated pathway
Resource: http://www.transgene.ru/disease-pathways/

Genes (29):
- AICDA (activation induced cytidine deaminase)
- CD40 (CD40 molecule)
- CD40LG (CD40 ligand)
- HOXC4 (homeobox C4)
- IL13 (interleukin 13)
- IL13RA1 (interleukin 13 receptor subunit alpha 1)
- IL2RG (interleukin 2 receptor subunit gamma)
- IL4 (interleukin 4)
- IL4R (interleukin 4 receptor)
- JAK1 (Janus kinase 1)
- JAK3 (Janus kinase 3)
- MAP3K14 (mitogen-activated protein kinase kinase kinase 14)
- MAP3K7 (mitogen-activated protein kinase kinase kinase 7)
- NFKBIA (NFKB inhibitor alpha)
- SMAD2 (SMAD family member 2)
- SMAD3 (SMAD family member 3)
- SMAD4 (SMAD family member 4)
- STAT6 (signal transducer and activator of transcription 6)
- TGFB1 (transforming growth factor beta 1)
- TGFBR1 (transforming growth factor beta receptor 1)
- TGFBR2 (transforming growth factor beta receptor 2)
- TNFRSF13B (TNF receptor superfamily member 13B)
- TNFRSF13C (TNF receptor superfamily member 13C)
- TNFRSF17 (TNF receptor superfamily member 17)
- TNFSF13 (TNF superfamily member 13)
- TNFSF13B (TNF superfamily member 13b)
- TRAF2 (TNF receptor associated factor 2)
- TRAF3 (TNF receptor associated factor 3)
- TRAF6 (TNF receptor associated factor 6)
